Organism: Salmonella enterica Typhimurium LT2
Source: iModulonDB, dataset core
Method: independent component analysis of an RNA expression compendium
Expression variance explained: 0.59%

Member genes:
- ydgR (STM1452): putative POT family peptide transport protein [Intracellular trafficking, secretion, and vesicular transport]
- dadX (STM1802): alanine racemase 2 [Amino acid transport and metabolism]
- dadA (STM1803): D-amino acid dehydrogenase subunit [Amino acid transport and metabolism]
- STM2800: putative inner membrane protein [Intracellular trafficking, secretion, and vesicular transport]
- livF (STM3560): high-affinity branched-chain amino acid transporter [Inorganic ion transport and metabolism]
- livG (STM3561): high-affinity branched-chain amino acid transporter [Inorganic ion transport and metabolism]
- livM (STM3562): high-affinity branched-chain amino acid transporter [Intracellular trafficking, secretion, and vesicular transport]
- livH (STM3563): high-affinity branched-chain amino acid transporter [Amino acid transport and metabolism]
- livK (STM3564): high-affinity branched-chain amino acid transporter [Amino acid transport and metabolism]
- livJ (STM3567): high-affinity branched-chain amino acid transporter [Amino acid transport and metabolism]
- yjgF (STM4458): putative translation initiation inhibitor [Translation, ribosomal structure and biogenesis]

iModulon: lrp iModulon
Regulator: lrp
Category: Uncharacterized
Overlap with the known regulon: precision 6%, recall 91%
